non-growing cell tip
Aspergillus nidulans FGSC A4, Gene Ontology annotations

A cell tip at which no growth takes place. For example, in fission yeast the cell end newly formed by cell division does not grow immediately upon its formation, and lacks actin cytoskeletal structures.

Identifier: GO:0035839
Synonyms: non-growing cell end
Parent terms: is a cell tip
Child terms with annotated genes: cell cortex of non-growing cell tip (1)
Aspect: cellular component
Evidence codes: IEA electronic annotation

Genes annotated directly (2):
- kin1 (protein kin1): is active in, IEA
- hymA (Mo25 family protein hymA): is active in, IEA
